Organism: Schizosaccharomyces pombe
Source: Gene Ontology annotations
Aspect: biological process
Evidence codes: EXP inferred from experiment; IBA biological aspect of ancestor; IC inferred by curator; IDA direct assay; IEA electronic annotation; IMP mutant phenotype; IPI physical interaction; ISM sequence model; ISO sequence orthology; NAS non-traceable author statement; TAS traceable author statement

Genes annotated directly (60):
- rsc58 (RSC complex subunit Rsc58): involved in, NAS PMID:18622392
- jmj2 (histone demethylase Jmj2): involved in, IMP PMID:17550896; IBA
- spt16 (histone H2A-H2B chaperone, FACT complex subunit Spt16): involved in, IMP PMID:31837996
- bdf1 (Swr1 complex bromodomain subunit Bdf1): involved in, IPI with yaf9 PMID:19040720; IBA
- lsd2 (histone demethylase SWIRM2): involved in, IPI with lsd1 PMID:17434129; NAS PMID:17434129
- sol1 (SWI/SNF complex subunit Sol1): involved in, NAS PMID:18622392
- swc2 (Swr1 complex histone chaperone module subunit Swc2): involved in, IPI with yaf9 PMID:19040720; IBA
- ani2 (FKBP-type peptidyl-prolyl cis-trans isomerase): involved in, IC
- swc5 (Swr1 complex subunit Swc5): involved in, IPI with yaf9 PMID:19040720
- alp5 (chromatin-remodeling complex subunit Arp4): involved in, IDA PMID:19933844; IBA; IEA
- rsc9 (RSC complex subunit Rsc9): involved in, NAS PMID:18622392; IBA
- nht1 (Ino80 complex HMG box subunit Nht1): involved in, IDA PMID:19933844
- rsc7 (RSC complex subunit Rsc7): involved in, NAS PMID:18622392
- nhp6: involved in, ISO
- ssr4 (SWI/SNF and RSC complex subunit Ssr4): involved in, NAS PMID:18622392; IEA
- sfh1 (RSC complex subunit Sfh1): involved in, NAS PMID:18622392; IEA; IBA
- arp6 (Swr1 actin-like protein Arp6): involved in, IPI with yaf9 PMID:19040720; IBA
- ino80 (chromatin-remodeling ATPase Ino80): involved in, IDA PMID:19933844; IEA; IBA
- snf5 (SWI/SNF complex subunit Snf5): involved in, NAS PMID:18622392; IEA; IBA
- snf22: involved in, NAS PMID:18622392
- gar2 (nucleolin): involved in, TAS (occurs in nucleosome) PMID:32454109
- laf1 (clr6 L-associated factor 1 Laf1): involved in, IPI with alp13, clr6 PMID:19040720; IBA
- arp9 (SWI/SNF and RSC complex subunit Arp9): involved in, NAS PMID:18622392; IBA
- top1 (DNA topoisomerase I): involved in, EXP PMID:37956308; IEA
- phf1 (PHD finger domain-containing protein Phf1): involved in, IPI with lsd1 PMID:17434129; NAS PMID:17434129
- arp5 (Ino80 complex actin-like protein Arp5): involved in, IDA PMID:19933844; IBA
- swc3 (Swr1 complex histone chaperone module subunit Swc3): involved in, IPI with yaf9 PMID:19040720
- slm9 (histone H3.3-H4 chaperone, HIR complex WD repeat subunit Hip2): involved in, IEA; IBA
- ssr3 (SWI/SNF and RSC complex subunit Ssr3): involved in, NAS PMID:18622392
- arp42 (SWI/SNF and RSC complex subunit Arp42): involved in, NAS PMID:18622392; IBA
- clr3 (class 2 histone deacetylase Clr3): involved in, NAS PMID:17289569
- ssr2 (SWI/SNF and RSC complex subunit Ssr2): involved in, NAS PMID:18622392
- snt2 (Lid2 complex PHD finger subunit Snt2): involved in, IC PMID:12488447
- hrp3: involved in, IMP PMID:22990236
- tfg3 (TFIID, TFIIF, Ino80, SWI/SNF, and NuA4 complex YEATS family subunit Tfg3): involved in, NAS PMID:18622392; IDA PMID:19933844; IBA
- pht1 (histone H2A.Z-like protein Pht1): involved in, IPI with rvb1 PMID:19040720; IEA
- phf2 (Lsd1/2 complex PHD finger domain-containing protein Phf2): involved in, IPI with lsd1 PMID:17434129; NAS PMID:17434129
- clr1 (SHREC complex intermodule linker subunit Clr1): involved in, NAS PMID:17289569
- hip1 (histone chaperone Hip1): involved in, IEA; IBA
- hrp1 (CENP-A chaperone, CHD family Hrp1): involved in, IMP PMID:10756203; IMP PMID:37956308
- ssr1 (SWI/SNF and RSC complex subunit Ssr1): involved in, NAS PMID:18622392
- fft3 (protein Fft3): involved in, IMP PMID:25798942
- swr1: involved in, IBA; IEA
- mit1: involved in, NAS PMID:17289569; IDA PMID:24662054; IBA
- vps71 (Swr1 complex histone chaperone module subunit Vps71): involved in, IPI with yaf9 PMID:19040720; IEA
- iec3 (Ino80 complex subunit Iec3): involved in, IDA PMID:19933844; IEA
- hap2 (Ino80 complex subunit): involved in, IDA PMID:19933844
- msc1 (Swr1 complex histone demethylase subunit Msc1): involved in, IPI with yaf9 PMID:19040720; IBA
- snf59 (SWI/SNF complex subunit Snf59): involved in, NAS PMID:18622392
- rsc4 (RSC complex bromodomain subunit Rsc4): involved in, NAS PMID:18622392; IEA; IBA
- ies4 (Ino80 complex subunit Ies4): involved in, IDA PMID:19933844; IEA
- pob3 (histone H2A-H2B chaperone, FACT complex subunit Pob3): involved in, IMP PMID:31837996
- rsc1 (RSC complex bromodomain subunit Rsc1): involved in, NAS PMID:18622392; IEA; IBA
- act1 (actin): involved in, IDA PMID:19933844; IBA
- snf30 (SWI/SNF complex subunit Snf30): involved in, NAS PMID:18622392
- abo1 (ATPase histone chaperone Abo1): involved in, EXP PMID:33658433
- clr2 (SHREC complex subunit Clr2): involved in, NAS PMID:17289569
- ies6 (Ino80 complex subunit Les6): involved in, IEA; IBA
- lsd1 (histone demethylase SWIRM1): involved in, NAS PMID:17434129
- snf21 (RSC-type complex ATPase Snf21): involved in, NAS PMID:18622392

Genes annotated directly: involved in, IBA (16):
- laf2 (Clr6-associated factor 2 Laf2)
- yaf9 (NuA4 and Swr1 complex YEATS family subunit Yaf9)
- lid2 (Lid2 complex histone demethylase subunit Lid2)
- nto1 (histone acetyltransferase complex subunit Nto1)
- ada2 (SAGA complex subunit Ada2)
- gcn5 (SAGA complex histone acetyltransferase catalytic subunit Gcn5)
- rvb2 (chaperone, AAA family ATPase Rvb2)
- bdf2 (bromodomain-containing protein)
- rmt1 (protein arginine N-methyltransferase Rmt1)
- prw1 (histone chaperone, Clr6 and Rpd3L complex subunit Prw1)
- rmt3 (ribosomal protein arginine N-methyltransferase Rmt3)
- rvb1 (chaperone, AAA family ATPase Rvb1)
- mis16 (histone H4 chaperone, CENP-A recruiting complex CENP-A chaperone Mis16)
- epe1 (Jmjc domain-containing protein Epe1)
- pdp2 (PWWP domain containing protein)
- jmj3 (Lid2 complex histone demethylase H3-K36 subunit Jmj3)

Genes annotated directly: involved in, NAS (8):
- chz1 (histone chaperone Chz1)
- hhf1 (histone H4 h4.1)
- hhf2 (histone H4 h4.2)
- hhf3 (histone H4 h4.3)
- htb1 (histone H2B Htb1)
- nap2 (nucleosome assembly protein Nap2)
- ptf2 (protein ptf2)
- set6 (histone lysine methyltransferase Set6)

Genes annotated directly: involved in, IEA (20):
- sfc9 (transcription factor TFIIIC complex subunit Sfc9)
- tel1 (ATM checkpoint kinase)
- rhp16 (ATP-dependent helicase)
- rhp26 (SNF2 family helicase Rhp26)
- ies2 (Ino80 complex subunit Ies2)
- set7 (histone lysine methyltransferase Set7)
- set9 (histone lysine H4-K20 methyltransferase Set9)
- bub1 (protein kinase Bub1)
- naa40 (histone N-acetyltransferase Naa40/NatD)
- alp13 (Clr6 histone deacetylase complex, chromodomain subunit Alp13/Eaf3)
- rtt109 (histone lysine acetyltransferase Rtt109)
- rad3 (ATR checkpoint kinase Rad3)
- swc4 (Swr1 complex/NuA4 histone acetyltransferase complex subunit Swc4)
- hif2 (Set3 complex subunit Hif2)
- set5 (histone lysine methyltransferase Set5)
- fib1 (fibrillarin)
- ark1 (aurora kinase)
- hrk1 (haspin-like kinase Hrk1)
- taf1 (histone acetyltransferase Taf1)
- SPOM_SPBC4.02C (rRNA methyltransferase)

Genes annotated directly: involved in, ISM (4):
abo2 jmj4 pdp1 pdp3

Complexes and other annotated entities (9):
- RPD3L histone deacetylase complex: involved in, IEA
- RPD3S histone deacetylase complex: involved in, IEA
- RSC chromatin remodelling complex: involved in, NAS PMID:18622392
- SAGA complex: involved in, IEA
- SET3C histone deacetylase complex: involved in, IEA
- Snf2/HDAC repressor complex: involved in, NAS PMID:17289569
- SWI/SNF chromatin remodelling complex: involved in, NAS PMID:18622392
- SWM histone demethylase complex: involved in, NAS PMID:17434129
- Swr1 chromatin remodelling complex: involved in, IEA

Further genes annotated to more specific terms (131):
aes1, ago1, arb1, arb2, arp8, asf1, ash2, atf1, bdc1, brl1, brl2, ccp1, cdc20, chp1, chp2, cid12, clr4, clr5, clr6, cph1, cph2, cti6, cul4, cwf10, dcr1,
dep1, dpb3, dpb4, dsh1, eaf6, eaf7, epl1, ers1, fft1, fft2, hat1, hfi1, hht1, hht2, hht3, hip3, hip4, hos2, hrr1, hst2, hst4, hta1, hta2, iec1, iec5,
iss1, iss10, leo1, mmi1, mrc1, mst1, mst2, mtl1, mug165, nap1, ngg1, nrl1, nts1, paf1, pcf1, pcf2, pcf3, pcn1, pcr1, php3, php5, png1, png2, png3, prp10,
prp39, pst1, pst2, pst3, rad25, raf1, raf2, rbx1, rdp1, red1, rhp6, rik1, rpb2, rrp8, rtt106, rxt2, rxt3, sdc1, sds3, seb1, set1, set2, set3, sgf11, sgf29,
sgf73, shf1, shg1, sir2, snt1, spf1, SPOM_SPAC4H3.06, spt2, spt20, spt3, spt4, spt6, spt7, spt8, stc1, sus1, swd1, swd2, swd3, swi6, taf10, taf12, taf5, taf6, taf9,
tas3, tra1, tra2, tri1, ubp8, vid21

GO term: chromatin remodeling
A dynamic process of chromatin reorganization resulting in changes to chromatin structure. These changes allow DNA metabolic processes such as transcriptional regulation, DNA recombination, DNA repair, and DNA replication.
Identifier: GO:0006338
Synonyms: chromatin modeling; chromatin modelling; chromatin remodelling
Parent terms: is a chromatin organization
Child terms with annotated genes: nucleosome organization (21); epigenetic regulation of gene expression (175); transcription elongation-coupled chromatin remodeling (18); DNA repair-dependent chromatin remodeling (27); CENP-A eviction from euchromatin (2)
